Relations of Homo sapiens DCAF7 in MSigDB transcription factor motif sets, through Pathway Commons

DCAF7 has its expression controlled by EGR2; GATA1; LEF1; SP1; TP53 [PMID 19946333].